# Tsc22d3 (TSC22 domain family, member 3)

Organism: Mus musculus
Source: TransmiR v3, ChIP-seq

Level 1: binding at a predicted promoter (1):
- mmu-mir-101c
